opioid receptor binding
Homo sapiens, Gene Ontology annotations

Binding to an opioid receptor.

Identifier: GO:0031628
Parent terms: is a G protein-coupled receptor binding
Child terms with annotated genes: kappa-type opioid receptor binding (1); mu-type opioid receptor binding (1)
Aspect: molecular function
Evidence codes: IBA biological aspect of ancestor; IEA electronic annotation; ISS sequence or structural similarity

Genes annotated directly (4):
- NPFFR2 (neuropeptide FF receptor 2): enables, IEA
- PDYN (prodynorphin): enables, IBA
- PENK (proenkephalin): enables, ISS; IBA
- PNOC (prepronociceptin): enables, IBA

Further genes annotated to more specific terms (2):
- GNAO1 (G protein subunit alpha o1)
- IL2 (interleukin 2)
